Organism: Homo sapiens
Source: GenCC gene-disease validity submissions

Genes (1):
- SPINK5 (serine peptidase inhibitor Kazal type 5): strong (autosomal recessive, Genomics England PanelApp); strong (autosomal recessive, Labcorp Genetics (formerly Invitae)) PMID:11511292 PMID:11841556; supportive (autosomal recessive, Orphanet) PMID:10835624; strong (autosomal recessive, PanelApp Australia) PMID:20657595 PMID:33534181; 2 more

Disease: Netherton syndrome
Identifier: MONDO:0009735
